ZNF780A (Homo sapiens): relations recorded in curated interaction databases

ZNF780A interacts with ANKHD1 (BioGRID) [PMID 33961781]; ANKRD17 (BioGRID) [PMID 33961781]; APEX1 (BioGRID) [PMID 34079125]; CBX3 (BioGRID) [PMID 34079125]; COIL (BioGRID) [PMID 34079125]; CUL3 (BioGRID) [PMID 35563538]; FBXO38 (BioGRID) [PMID 30804394]; FBXO45 (BioGRID) [PMID 33961781]; GAPDHS (BioGRID) [PMID 33961781]; H3-3A (BioGRID) [PMID 36089195]; H3-3B (BioGRID) [PMID 36089195]; H3C1 (IntAct/BioGRID) [PMID 29568061, 36089195]; H3C10 (IntAct/BioGRID) [PMID 29568061, 36089195]; H3C11 (IntAct/BioGRID) [PMID 29568061, 36089195]; H3C12 (IntAct/BioGRID) [PMID 29568061, 36089195]; H3C2 (IntAct/BioGRID) [PMID 29568061, 36089195]; H3C3 (IntAct/BioGRID) [PMID 29568061, 36089195]; H3C4 (IntAct/BioGRID) [PMID 29568061, 36089195]; H3C6 (IntAct/BioGRID) [PMID 29568061, 36089195]; H3C7 (IntAct/BioGRID) [PMID 29568061, 36089195]; H3C8 (IntAct/BioGRID) [PMID 29568061, 36089195]; HSP90B1 (IntAct/BioGRID) [PMID 30021884]; MOV10 (BioGRID) [PMID 22658674]; NOTCH2 (BioGRID) [PMID 33961781]; NXF1 (BioGRID) [PMID 22658674].
ZNF780A interacts with POLR1G (BioGRID) [PMID 34079125]; RPS27A (BioGRID) [PMID 33961781]; TRIM28 (BioGRID) [PMID 33961781]; TRIM41 (IntAct/BioGRID) [PMID 32296183]; TXNDC5 (IntAct/BioGRID) [PMID 30021884]; ZNF324B (IntAct/BioGRID) [PMID 28514442, 33961781]; ZNF346 (BioGRID) [PMID 33961781].